Organism: Rattus norvegicus
Source: Gene Ontology annotations
Aspect: biological process
Evidence codes: IBA biological aspect of ancestor; IDA direct assay; IEA electronic annotation; IMP mutant phenotype; ISO sequence orthology; ISS sequence or structural similarity

Genes annotated directly (14):
- Babam1 (BRISC and BRCA1 A complex member 1): involved in, IEA; ISS; ISO
- Brcc3dc (BRCA1/BRCA2-containing complex, subunit 3, domain containing): involved in, IEA
- Cbx8 (chromobox 8): involved in, IMP PMID:23572236
- Cebpg (CCAAT/enhancer binding protein gamma): involved in, ISO; ISS PMID:16255782
- Eya1 (EYA transcriptional coactivator and phosphatase 1): involved in, IBA; ISO
- Eya2 (EYA transcriptional coactivator and phosphatase 2): involved in, IBA
- Mgmt (O-6-methylguanine-DNA methyltransferase): involved in, IDA PMID:1945835
- Parg (poly (ADP-ribose) glycohydrolase): involved in, IMP PMID:15158362
- Rnf168 (ring finger protein 168): involved in, ISS; IEA; ISO
- Rnf8 (ring finger protein 8): involved in, ISS; IEA; ISO
- Rps3l1 (ribosomal protein S3 like 1): involved in, IEA
- Ube2v2 (ubiquitin conjugating enzyme E2 V2): involved in, IMP PMID:12750002
- Uimc1 (ubiquitin interaction motif containing 1): involved in, ISS; IBA; ISO
- Wrap53 (WD repeat containing, antisense to TP53): involved in, ISS; IEA; ISO

Genes annotated directly: involved in, IEA; ISO (13):
- Actl6a (actin-like 6A)
- Ino80d (INO80 complex subunit D)
- Dhx9 (DExH-box helicase 9)
- Pcna (proliferating cell nuclear antigen)
- Fgf10 (fibroblast growth factor 10)
- Tigar (TP53 induced glycolysis regulatory phosphatase)
- Ino80c (INO80 complex subunit C)
- Nfrkb (nuclear factor related to kappa B binding protein)
- Smchd1 (structural maintenance of chromosomes flexible hinge domain containing 1)
- Ercc6
- Ruvbl2 (RuvB-like AAA ATPase 2)
- Ino80 (INO80 complex ATPase subunit)
- Trim28 (tripartite motif-containing 28)

Genes annotated directly: involved in, ISS; ISO (4):
Abraxas1, Babam2, Brcc3, Ccdc117

Genes annotated directly: involved in, ISO (19):
Actr5, Actr8, Apbb1, Brca1, Egfr, Ercc8, Eya3, Ino80b, Mcrs1, Npas2, Prkcd, Rps3, Ruvbl1, Sirt1, Tfpt, Tmem161a, Ube2n, Uchl5, Yy1

Further genes annotated to more specific terms (74):
Actb, Actr2, Ager, Arid2, Atm, Blm, Brd8, Crebbp, Cyren, Ddx11, Dmap1, Dyrk1a, Ep400, Epc1, Epc2, Fam168a, Fancb, Fh, Fmn2, Foxm1, Fus, Hdac10, Hdgfl2, Helq, Hmgb1,
Ing3, Kat5, Kdm4d, Khdc3, Kmt5b, Kmt5c, Mad2l2, Mbtd1, Meaf6, Morf4l1, Morf4l2, Mre11, Mrgbp, Mrnip, Nbn, Ooep, Parp1, Parp3, Peli1, Pias4, Pnkp, Prkcg, Prkdc, Prmt1, Rad50,
Rad51ap1, Rif1, Rnf126, Setmar, Shld1, Shld2, Shld3, Sirt6, Skp2, Slf1, Slf2, Spidr, Spire1, Spire2, Timeless, Top2b, Trrap, Uchl3, Vps72, Was, Wdr48, Whr1, Yeats4, Zcwpw1

GO term: positive regulation of DNA repair
Any process that activates or increases the frequency, rate or extent of DNA repair.
Identifier: GO:0045739
Synonyms: up regulation of DNA repair; up-regulation of DNA repair; upregulation of DNA repair
Parent terms: is a regulation of DNA repair; is a positive regulation of response to stimulus; is a positive regulation of DNA metabolic process
Regulates: positively regulates DNA repair
Child terms with annotated genes: positive regulation of mismatch repair (3); positive regulation of single strand break repair (1); positive regulation of base-excision repair (3); positive regulation of double-strand break repair (80)
